Gene list: PMC9601604-NIHMS1841143-supplement-SuppTable-2.xlsx-FOXO3-specific targets-FOXO3-specific Targets 1218 FOXO3
Species: Homo sapiens
Database: Enrichr library Rummagene transcription factors
Study: PMC9601604
Set type: gene sets mined from supplementary tables of open-access papers
Resource: https://rummagene.com/

Genes (1223):
UQCRHL, ZNG1A, ASCC2, RPGR, POLDIP2, TENT2, KCNE5, INTS6, INTS1, NDC80, EMX2, PPP1R11, CRY2, TXLNB, TMEM176A, ALDH3B1, ZNG1E, DDIT3, CAMLG, RAB18, HPS4, FCHO2, CNOT6L, USP48, HSD17B8,
PPP2R2B, PCGF3, MVD, PTPN3, MAX, MPZL3, TPD52L2, ASCL2, GTF2H1, APBB3, H1-2, TMEM270, TBC1D1, ANKRD40, EBPL, GMFG, GFAP, SNRPB, CAD, CNP, LRRTM4, MOSPD2, HERPUD2, VWA1, MIA2,
CMAS, RNF103, PLXNB3, KIAA0513, ACY3, CCDC59, PRR18, SELENOK, SLC39A12, GSTM5, CPT1B, FARP1, GTF3C6, LAT2, HSD17B12, MED28, F8A1, CCL2, THRSP, AQP7B, BAG3, NAV3, DDIT4L, TMTC1, ZNF91,
NRIP3, MRGPRE, SLC37A4, TCTN2, KIF11, MSH3, ULK1, CNOT6, HM13, CAPN10, GFOD1, CBL, SLC19A3, MTRF1, MED27, CDC37, NFYC, MED31, ACADL, SWAP70, PIGQ, NWD1, PEX3, LRRC24, RNF38,
GPR137B, RASGEF1B, HELZ, SEMA6D, TOP1MT, THUMPD1, SRL, CBLL2, CLASP2, FANCB, CTAGE15, DNAJC8, ANKRD10, MAPK3, TACC3, PLEKHO1, RGS3, IRAK3, FAM234A, ZNF512, ITSN2, ELK4, ZNG1B, CCDC91, CCDC127,
CD81, FUNDC1, CHORDC1, LPO, C4B_2, ANKRD27, SLC15A4, ANAPC4, LYSMD2, TST, FBXO36, PDXP, TRNT1, STUB1, RHBDD3, IGFBP3, GOLGA7, GSTM1, VTN, HS3ST1, KPNA1, TMC8, RPP14, PPP1R13L, BCL10,
CCT6A, PHYH, HSPA4L, USP2, TXLNA, ZFP36L2, CSNK2B, ILRUN, CCDC83, PSMF1, SLC35D3, IL17RB, FBXO16, PLEKHM1, TMEM183BP, TICAM1, RNASEH2C, ACVR2B, KCNC1, TMEM126A, SLC25A23, CCNE1, NDRG3, TRAF2, ANKS3,
AMMECR1L, POLR3F, SUDS3, ANKRD28, ELF3, DERL1, CDK9, MRPS18B, ZNF574, EIF4E3, PSMB5, P4HB, KIAA2012, PSMB2, ABHD18, PLP1, ERGIC3, SGSM2, SCG3, UBTF, RIOK1, KCNIP3, PCDH11X, COX15, RPUSD1,
GNAI3, CER1, FBXO22, SYT4, RWDD3, APOM, TMEM175, CAMTA1, SDC2, TRPV1, DNPEP, DSN1, CACNA2D4, ITPA, TEKT5, NUP93, MRPL45, SREBF1, ISLR2, MAP3K10, TJP1, TCEA1, CLIC5, SGF29, CCRL2,
PIGC, REX1BD, PSPC1, VASN, RNF121, RAB21, PRKAA1, DBX2, NDUFC2-KCTD14, RAB3GAP1, PMP22, UNC45A, IRS2, YRDC, ERG28, EPHX1, AQP7, MPP3, RAP2A, DNAJA3, HIBCH, GSTO1, MPHOSPH8, ISY1, CERK,
NCAM2, FRMPD1, RAB40B, UPF1, SSNA1, NAPB, IQCK, TIMM13, GPAM, ZNG1F, SSBP4, RNF168, AIFM3, MFAP3, MPZL2, FEM1C, EXT1, DNAJB13, ZNF394, ECRG4, DFFB, TRAP1, DDX54, FBXO33, ZFP41,
DGKG, ATP6V0B, OSR2, ZNF248, AKAP8, TAPBP, SMYD3, MAZ, TCF4, CD276, INSIG1, SRP68, ACOT2, PABPC1, SPON2, TMEM11, PIGF, EAF1, ITM2B, CIAO1, CTAGE8, FRG1, KCNQ3, CREB3L2, TMEM170A,
ZNF598, LARS2, GAB1, ECD, GJA4, MRPL28, SLC6A6, PNPO, DDX46, RASIP1, EIPR1, CALR, TSEN54, KLHL18, MTMR11, NDUFB11, XKR5, COQ4, MCRS1, ATRX, CXCL10, SLC38A3, IRF1, FAM8A1, TMCO6,
IQSEC3, STXBP4, ZFPM2, MAPK9, SSH1, FZD8, NFIL3, PHF8, KCNAB1, PTBP2, UTF1, DNAI7, FADD, MNAT1, TESMIN, ABCA8, ZC3H14, NUP54, RGS9BP, RELB, YWHAH, TAF1C, STK4, MMD, CEBPA,
LRRC41, PLOD2, RNASEH2A, ACO1, IQCC, EFNA1, ZNRD2, TEKT4, ARMC10, PNKD, SAMD5, PRAF2, MTMR7, HMGCS2, GPM6A, TJP3, PBX3, GRIK5, TMEM38A, ETAA1, GNG5B, RAE1, KIF15, EIF3G, RAB19,
TTC27, PSMD4, GABRG1, ZNF329, NEIL1, NEU3, SLC25A42, NCOA2, PIGU, STK11, LRCH3, TYK2, DHRS7, INPP5F, APEH, NCAPG2, TBL3, CLEC16A, CRYBA4, CASKIN1, SLC29A1, SPTLC2, HSBP1, NUDT19, ERCC3,
TBCE, SLIT1, ANGPTL4, SCP2, GAK, GRIN2A, SLC38A1, BCL2L13, CTAGE9, PABPC3, ZNF354B, ZFAND2A, MED29, OTOF, DECR2, SRM, PIGZ, FBXO32, PRKACB, EDNRB, XPA, CHGA, CD40, GGNBP2, TCP11L1,
EIF2B1, RIN2, FIS1, NAT9, PSEN1, AOX1, ERCC5, ATP5IF1, MRPL40, TRAF3, FBXO44, RPS10, SERINC1, MKRN1, VWC2, TBX2, CDKN2B, PHOSPHO2, TBC1D10C, NEDD8, BIVM, WAPL, ENTPD6, POGLUT2, ULK2,
MRPS22, TF, TSSC4, TBC1D15, HDLBP, LACTB, DRC10, PPAN, CTAGE6, ZNF667, RNF150, PFKL, GRSF1, AQP7P3, PEX6, DUS1L, NHEJ1, ATP5MGL, ST7L, GCC1, KLHDC2, IMPACT, CFB, CACNG3, METTL26,
HPS5, JUNB, QSOX1, RNF2, KIF13A, BTBD7, CEP68, PRKCQ, LYRM4, MBD6, GNG5, MAPK1, BTBD6, UBN1, PIGS, LSM12, CHAF1B, CCL5, BET1, MRNIP, LIPA, UBLCP1, ATF7, CCS, MAFA,
ELL2, PUF60, SPCS2, MRPS26, HSD17B4, GRK4, UROD, DNAJC5, GCSH, GRK2, PEBP1, TMEM97, TRUB2, PRMT7, MITD1, WDR44, EDIL3, TMEM176B, PAPSS1, LRP1, HSPB2, MRPL20, MKRN4P, DBT, KLHL27,
TCF15, INTS6L, RAB40AL, SDK2, TMEM183A, PLK4, MAFK, SMARCA5, PPWD1, COASY, DNAAF10, ACAD8, PCMTD2, SNAPC4, CHCHD5, ZNF324B, DAP, ITGB5, PHYHD1, NAGS, CPSF4, ATE1, SCN2A, CRYGC, PUS7,
BNIP3L, ASB1, COQ10A, MCM3AP, LRRC56, HLF, FBXO2, C1QTNF9, RALB, GPI, RNASE10, MTMR12, MRPL11, ANKRD24, DPH2, RFESD, CCDC34, POLD2, NECAP2, VPS18, SLC35E4, PSEN2, PKMYT1, ZW10, PEG3,
KCNA2, NDUFA8, CAT, CLNK, DLD, SLC5A6, CD55, NEK9, MAOA, D2HGDH, MLF1, CHIC2, GPR179, TRMU, ZER1, HECTD3, PRDM4, TUBA1B, POLR2J2, NUB1, DHX37, ATP13A4, CLCN4, KREMEN2, ASPH,
ZBTB2, DUT, LZTFL1, CAPZA1, NUDT9, TBC1D10A, SARDH, FBXL6, KLF10, SLC35F5, APOBEC1, PDE1B, ATP5MG, ISY1-RAB43, TMEM50A, UBE2F, TSPAN15, BICD2, GAD1, CD44, HERC4, MAN1C1, MTMR14, STAT1, CD38,
MRPL30, CNNM3, B3GNT3, BCR, FOXJ1, SERPINE2, ZNF274, ZNF653, RDH14, FIBP, DDX24, NFKB2, CDK8, VKORC1L1, SPOUT1, RIOK3, CFAP119, WNT9A, CUTC, TOPBP1, SMURF1, DUSP23, PTPN23, TTC8, FAS,
RPS18, BCL7C, PIGB, GPLD1, RPL26, PTBP1, GPR61, PFDN5, ORAI2, NSMCE1, NUDT8, CCNH, NPL, MAF1, FMR1, HUS1, TM7SF3, HSPB3, ARC, CHTF18, COBLL1, GZF1, CNDP2, ZNF770, RAB17,
TXN, COX11, TRPM7, IL4R, SHARPIN, NEGR1, TTLL5, SOX9, PEF1, SLC71A2, CAMKK1, NDUFC2, CLIP1, PACS2, PPIE, ZNF395, POLR2J3, SH3BP5, EOLA2, TMEM138, KLHL15, SCRN3, SFTPC, NXT1, SVOP,
XK, MIB2, METTL6, DDX52, SCRN2, RCCD1, CPXM2, PURA, PPP6C, PCDH7, ROPN1L, GSS, INPP4A, GALC, SCAMP5, RASAL1, SIGLEC15, PTPA, PTPRA, PAN3, HDHD3, THAP11, CAGE1, LAMA5, SLC25A10,
TSC1, PRCP, ASB3, RABIF, CORO7, MED21, MGMT, ZNF208, ASPA, KCNJ10, ARHGAP20, USP19, TRIM56, ATXN7L2, MMP15, PDE1C, EXOSC4, PIP5K1C, DBNDD2, ZSCAN21, CD1D, MRPL21, CARS1, DDX56, CDR2L,
NEK7, PPAN-P2RY11, NEK5, WDR76, MYH8, GPATCH3, ANKRD44, F8A3, CHGB, BRD3, GET1, PDRG1, ORAI1, DUSP15, USP29, MRPS15, ACOT1, RAD50, RPL26L1, LYRM2, PDZD7, EXOC3L1, ATIC, ABLIM2, AARS2,
MLX, TNR, GPRIN3, RECQL4, DNAI3, TMIE, MFAP1, ARHGAP26, HERC2, H2AC4, CHKB, PRKCA, CRIM1, SLC35H1, RABGGTB, LYST, SGCZ, PLCD4, DAAM1, POLR2J, ST3GAL3, GOSR1, UBE4A, NTHL1, MRPL19,
STAG2, CENPQ, MRPS5, CTAGE4, MYCBP, OLIG2, TMEM127, CCDC28A, PPP1CB, SQSTM1, AQP4, GRIA2, MRPL58, LMTK1, CPEB3, RDH5, ZNF691, RNH1, RABEPK, WDR46, TTLL10, HTR2B, BBS2, H2AC8, WNT11,
KLHDC7A, ARRDC2, RANBP3, TCP11L2, OMG, STARD5, CREBBP, MYO6, TMEM140, LRRK2, MTNR1A, EXOC8, RINT1, FBXL13, HDDC3, NTAN1, MEN1, AKAP14, KY, RIF1, DHFR2, CNTD1, MALT1, ARF5, MDM2,
BSDC1, PPT2, RPS19BP1, HECA, ZNF729, TSN, TOMM34, ZNF609, LRRC61, CEP43, RUVBL1, ADAM8, MAGI2, CENPK, TSGA10, SNTG2, TBC1D13, DTWD1, NDOR1, LRRC58, FOXO4, RC3H1, PTCD1, WAC, VNN1,
ZNF282, STX18, RPAP1, MAPK8IP3, ANKRD2, TRABD, MECR, FADS3, GALNT11, RBM17, CST3, CRBN, WDR54, BCAN, CASKIN2, SMAD5, SLC7A6OS, CRIPT, PIM3, UBAC2, EVI2A, ITCH, RB1CC1, LRCH4, PAX6,
NUDC, GDI2, DHFR, GPAA1, RAB40A, METRNL, RBAK, CDT1, SETX, CABIN1, ACAA2, CADM1, BAHCC1, GTF2H3, FKBPL, GBX1, TRAPPC5, DDX42, AXIN1, BMAL1, GCAT, NPHP1, PRDX2, DYNLT3, C4A,
AP3S2, ZBTB16, PNO1, BRD10, NUP133, NOPCHAP1, BET1L, HOXA5, H2AJ, NDUFA13, PSMA5, ZNF410, LRRC42, ZNF324, TPBG, ACSS1, PXK, GNB1L, TMEM126B, ADD3, C1QTNF9B, LUC7L2, VSTM2L, LHFPL3, S100PBP,
SKI, ZKSCAN5, CD109, EOLA1, PRDM1, CAPS2, DYNC1LI2, PMM2, SGO1, CEMIP2, UNC13A, BCL7B, USP53, THAP2, KCNA10, GFPT1, CACNG2, ZNF12, IARS1, ASB6, CCDC9B, SPATA1, TOP3B, SMC6, ZNF365,
RBL2, CDK5RAP3, TAOK3, GPR75-ASB3, VAMP4, ELOA, SUMO1, FUT8, SLC39A7, IGHMBP2, CCDC66, PTPN12, RNPS1, TUSC2, PHKG1, CNN2, CTTN, TRAFD1, MFSD8, TRIM46, TCEAL9, POLR3K, AK1, F8A2, ALS2CL,
SH3GLB2, ABCA3, USP4, FCGR2A, TAF4, RAB27A, TPST2, RPS21, BCAT2, MMUT, RAB40C, NME6, ADM, PCDH11Y, RER1, TOR3A, CASP8AP2, PGGHG, KCTD7, SSPN, YARS1, CRNKL1, PPP2CA, BCL2L11, ZHX2,
GPR88, FYCO1, RDM1, VPREB1, SNTA1, SLC10A6, MLLT11, RNF149, STEAP3, CSTF2T, VBP1, C1QTNF1, RSAD2, TNFAIP6, SNX14, NOL12, TNFSF15, LIG4, PPM1A, H3-5, INPPL1, CTNS, RAB8A, SLC37A3, SLC6A19,
UHRF2, ANAPC2, CTAGE1, HMX3, ZNF471, AFMID, CTBP1, PDK2, SEZ6L, TMEM44, AACS, TEKTIP1, CLEC3B, C4B, PICALM, TCHP, CNOT4, TMED3, CADM2, UBIAD1, OLFM1, POLR2G, FILIP1, NET1, FTO,
TRIM27, POMT1, WWTR1, TUBGCP5, LGALS8, PRKAG1, ADAM12, AGT, ATP5F1D, EDEM2, DDOST, TBCD, MORN1, ABCC4, MYB, SMYD4, MMP2, HDGFL2, RFT1, NUDT5, TYRO3, PPP2R2D, MDFIC, HLA-DQB1, HSPA4,
SLC39A13, B3GALT4, UCP2, ADAMTS17, SEC23IP, CYC1, TMC3, SDHA, SNPH, ASB16, MARS2, WDR41, TUBGCP2, NUMBL, XRN1, RS1, AAMP, BRSK2, NUP50, CCDC47, GCLC, LSP1, RTN1, CCDC126, CD300LG,
P2RX7, CBLL1, PLSCR4, RPS14, SIRT6, TMEM161A, HLA-DQB2, TMEM147, SGCE, TRIM65, ZNF629, LPIN1, ARL2, SLC26A6, TM4SF1, XKR7, BRD2, ALDOC, SLC12A6, ATP5MC3, PGK1, MXD4, SERINC5, TSC2, CTSF,
ZNF107, ZNG1C, TOP1, COMTD1, POLR1H, SFXN5, PCYT1A, GPRC5C, TDRD1, GBA2, ERMP1, TIMM29, KIAA0319L, VPS52, RPIA, ZNF880, PRPF18, ABTB1, RGS20, KLHL12, SPECC1L, HASPIN, GLRA1, ZFP1, PVALB,
SIL1, RAF1, SORCS2, IGSF11, FGF1, PLEKHF1, INSR, ZNF99, MMP17, KYAT3, WDR18, TEX22, DHX16, MNS1, ANKRD13D, FURIN, THOC1, DCUN1D2, CHERP, KRCC1, PIGT, ALG14, ELOF1, ELK3, RSU1,
TRIP12, PPIA, UQCRH, RAC1, BLOC1S1, CPEB1, VAV1, ATP5F1B, PTTG1IP, RSAD1, STX16, PIK3AP1, H1-10, EVI5, MRPL16, COX17, ACOXL, MPST, TMEM101, SLC27A6, H3-3A, EEF1AKMT1, CDKN2A
